negative regulation of non-canonical Wnt signaling pathway
Homo sapiens, miEAA, miRPathDB GO Biological process mature

microRNAs (1):
hsa-miR-146b-5p
